Gene list: vasculitis
Species: Homo sapiens
Database: Harmonizome dataset GeneRIF Biological Term Annotations
Description: A vascular disease that is characterized by inflammation of the blood vessels. (Human Disease Ontology, DOID_865)
Set type: biological term
Association: gene-biological term associations from literature-supported statements describing functions of genes
Measurement: association by literature curation

Genes (67):
ABCC11, ADA2, AGER, ANGPT2, ARR3, BCL2, C3, CCL2, CCL20, CCL22, CCL3L1, CCR5, CD177, CDH5, CRP, CSF3, CTLA4, CX3CL1, CX3CR1, CXCL11, CXCL13, CXCL9, DEFB4A, DNASE1L3, FCGR2A,
FLT1, GAS6, HLA-DPB1, HLA-DRB1, HMGB1, ICAM1, IL10, IL17A, IL18, IL1B, IL1R1, IL2RA, IL2RB, IL6, IRF5, ITGB2, LAMP2, MIF, MMP3, MPO, PRDX2, PRTN3, PTPN22, S100A12, S100A8,
S100A9, SCAF11, SELE, SERPINA1, SERPING1, TIMP1, TLR4, TLR5, TNF, TNFRSF1A, TNFSF13, TNFSF13B, TNIP1, TRAF2, VCAM1, VEGFA, VWF
